Organism: Homo sapiens
Source: Enrichr library Rare Diseases AutoRIF Gene Lists
Set type: genes associated with a disease
Resource: https://amp.pharm.mssm.edu/geneshot/

Genes (113):
- AIDA (axin interactor, dorsalization associated)
- ALK (ALK receptor tyrosine kinase)
- APCS (amyloid P component, serum)
- ARC (activity regulated cytoskeleton associated protein)
- ATF3 (activating transcription factor 3)
- BAX (BCL2 associated X, apoptosis regulator)
- BCL2 (BCL2 apoptosis regulator)
- BCL2L1 (BCL2 like 1)
- BCL3 (BCL3 transcription coactivator)
- BIRC5 (baculoviral IAP repeat containing 5)
- CA2 (carbonic anhydrase 2)
- CADM1 (cell adhesion molecule 1)
- CASP3 (caspase 3)
- CASP8 (caspase 8)
- CBL (Cbl proto-oncogene)
- CCL2 (C-C motif chemokine ligand 2)
- CCL3 (C-C motif chemokine ligand 3)
- CCL4 (C-C motif chemokine ligand 4)
- CCNB1 (cyclin B1)
- CCND2 (cyclin D2)
- CCR4 (C-C motif chemokine receptor 4)
- CD19 (CD19 molecule)
- CD2 (CD2 molecule)
- CD27 (CD27 molecule)
- CD28 (CD28 molecule)
- CD34 (CD34 molecule)
- CD4 (CD4 molecule)
- CD40 (CD40 molecule)
- CD5 (CD5 molecule)
- CD58 (CD58 molecule)
- CD69 (CD69 molecule)
- CD7 (CD7 molecule)
- CD86 (CD86 molecule)
- CDK2 (cyclin dependent kinase 2)
- CDK4 (cyclin dependent kinase 4)
- CDK6 (cyclin dependent kinase 6)
- CDKN1A (cyclin dependent kinase inhibitor 1A)
- CDKN1B (cyclin dependent kinase inhibitor 1B)
- CDKN2A (cyclin dependent kinase inhibitor 2A)
- COIL (coilin)
- CREB1 (cAMP responsive element binding protein 1)
- CREBBP (CREB binding lysine acetyltransferase)
- CREM (cAMP responsive element modulator)
- CRTC3 (CREB regulated transcription coactivator 3)
- CTLA4 (cytotoxic T-lymphocyte associated protein 4)
- CXCL10 (C-X-C motif chemokine ligand 10)
- CXCL12 (C-X-C motif chemokine ligand 12)
- DLG1 (discs large MAGUK scaffold protein 1)
- EIF3E (eukaryotic translation initiation factor 3 subunit E)
- F3 (coagulation factor III, tissue factor)
- FAS (Fas cell surface death receptor)
- FASLG (Fas ligand)
- FOS (Fos proto-oncogene, AP-1 transcription factor subunit)
- FOXP3 (forkhead box P3)
- GAN (gigaxonin)
- HBZ (hemoglobin subunit zeta)
- HLA-A (major histocompatibility complex, class I, A)
- HLA-B (major histocompatibility complex, class I, B)
- HLA-DRB1 (major histocompatibility complex, class II, DR beta 1)
- ICAM1 (intercellular adhesion molecule 1)
- ICAM3 (intercellular adhesion molecule 3)
- ID2 (inhibitor of DNA binding 2)
- IGF1R (insulin like growth factor 1 receptor)
- IKBKB (inhibitor of nuclear factor kappa B kinase subunit beta)
- IL10 (interleukin 10)
- IL15 (interleukin 15)
- INS (insulin)
- IRF3 (interferon regulatory factor 3)
- IRF7 (interferon regulatory factor 7)
- JAK1 (Janus kinase 1)
- JAK3 (Janus kinase 3)
- JUNB (JunB proto-oncogene, AP-1 transcription factor subunit)
- JUND (JunD proto-oncogene, AP-1 transcription factor subunit)
- KIT (KIT proto-oncogene, receptor tyrosine kinase)
- LCK (LCK proto-oncogene, Src family tyrosine kinase)
- LORICRIN (loricrin cornified envelope precursor protein)
- MCL1 (MCL1 apoptosis regulator, BCL2 family member)
- MIP (major intrinsic protein of lens fiber)
- MT4 (metallothionein 4)
- MTOR (mechanistic target of rapamycin kinase)
- MYC (MYC proto-oncogene, bHLH transcription factor)
- NFKBIA (NFKB inhibitor alpha)
- NODAL (nodal growth differentiation factor)
- NOG (noggin)
- PDGFB (platelet derived growth factor subunit B)
- PI3 (peptidase inhibitor 3)
- PIP (prolactin induced protein)
- PML (PML nuclear body scaffold)
- PTEN (phosphatase and tensin homolog)
- PTH (parathyroid hormone)
- PTHLH (parathyroid hormone like hormone)
- PTPN6 (protein tyrosine phosphatase non-receptor type 6)
- REL (REL proto-oncogene, NF-kB subunit)
- RELA (RELA proto-oncogene, NF-kB subunit)
- RELB (RELB proto-oncogene, NF-kB subunit)
- REN (renin)
- SLC2A1 (solute carrier family 2 member 1)
- SOCS1 (suppressor of cytokine signaling 1)
- SP1 (Sp1 transcription factor)
- SRC (SRC proto-oncogene, non-receptor tyrosine kinase)
- STAT1 (signal transducer and activator of transcription 1)
- STAT3 (signal transducer and activator of transcription 3)
- TAT (tyrosine aminotransferase)
- TAX1BP1 (Tax1 binding protein 1)
- TBK1 (TANK binding kinase 1)
- TBP (TATA-box binding protein)
- TCF3 (transcription factor 3)
- TF (transferrin)
- TG (thyroglobulin)
- TNF (tumor necrosis factor)
- TNFAIP3 (TNF alpha induced protein 3)
- TNFRSF4 (TNF receptor superfamily member 4)
- XIAP (X-linked inhibitor of apoptosis)

Gene set: Human T-cell leukemia virus type 3
